# gestational trophoblastic neoplasm

Organism: Caenorhabditis elegans
Source: Alliance of Genome Resources disease annotations
Evidence codes: IEA electronic annotation

A group of diseases arising from pregnancy that are commonly associated with hyperplasia of trophoblasts (TROPHOBLAST) and markedly elevated human CHORIONIC GONADOTROPIN. They include HYDATIDIFORM MOLE, invasive mole (HYDATIDIFORM MOLE, INVASIVE), placental-site trophoblastic tumor (TROPHOBLASTIC TUMOR, PLACENTAL SITE), and CHORIOCARCINOMA. These neoplasms have varying propensities for invasion and spread.

Associated genes (5):
- eftu-2 (Tr-type G domain-containing protein): marker via orthology, IEA based on EFTUD2 (Hsa)
- F59F5.3 (Protein kinase domain-containing protein): marker via orthology, IEA based on PDGFRB (Hsa)
- mlh-1 (DNA mismatch repair protein S5 domain-containing protein): implicated via orthology, IEA based on MLH1 (Hsa)
- msh-2 (DNA mismatch repair proteins mutS family domain-containing protein): marker via orthology, IEA based on MSH2 (Hsa)
- zmp-5 (Peptidase metallopeptidase domain-containing protein): marker via orthology, IEA based on MMP2 (Hsa)

Identifier: DOID:3590
Synonyms: gestational trophoblastic disease; gestational trophoblastic diseases; gestational trophoblastic neoplasia; gestational trophoblastic neoplasms
Parent terms: is a endometrial cancer; is a trophoblastic neoplasm
